Curated Gene Ontology annotations of one organism
Evidence codes: ISS sequence or structural similarity

host cell plasma membrane (cellular component, GO:0020002)
- P0DP83 (Glyco-Gag protein): located in, ISS

Organism: Feline sarcoma virus (STRAIN HARDY-ZUCKERMAN 4)
